# SIX2-related frontonasal dysplasia

Organism: Homo sapiens
Source: Orphanet rare diseases and associated genes

A rare frontonasal dysplasia characterized by a craniofacial phenotype comprising frontal bossing with high anterior hairline, ptosis, hypertelorism, epicanthus inversus, flat nasal bridge, and broad nasal tip. Large anterior fontanelle, sagittal synostosis, and cranial base anomalies have also been described.

Associated genes (1):
- SIX2 (SIX homeobox 2): role in the phenotype, PMID:26581443 PMID:27920634

Identifier: ORPHA:488437
Parent terms: is a Frontonasal dysplasia
